# PD170016

Organism: Homo sapiens
Source: Probes & Drugs

Targets (4):
- BTK (Bruton tyrosine kinase): cellular pActivity 6.57
- EGFR (epidermal growth factor receptor): cellular pActivity 6.3
- ITK (IL2 inducible T cell kinase): covalent; biochemical pActivity 7.95; cellular pActivity 7.95
- JAK3 (Janus kinase 3): cellular pActivity 7.62
